Gene set: response to hexose (GO:0009746)
Species: Danio rerio
Database: FishEnrichr library GO Biological Process 2018
Set type: genes annotated to a Gene Ontology biological process

Genes (13):
- ache (acetylcholinesterase (Yt blood group))
- cdkn1ba (cyclin dependent kinase inhibitor 1Ba)
- cdkn1bb (cyclin dependent kinase inhibitor 1Bb)
- gckr (glucokinase regulator)
- gys1 (glycogen synthase 1 (muscle))
- gys2 (glycogen synthase 2)
- hif1ab (hypoxia inducible factor 1 subunit alpha b)
- ins (preproinsulin)
- lepr (leptin receptor)
- nos2a (nitric oxide synthase 2a, inducible)
- pck1 (phosphoenolpyruvate carboxykinase 1 (soluble))
- slc30a8 (solute carrier family 30 member 8)
- vegfaa (vascular endothelial growth factor Aa)
